cellular response to neutral pH
Candida tropicalis MYA-3404, Gene Ontology annotations

Any process that results in a change in state or activity of a cell (in terms of movement, secretion, enzyme production, gene expression, etc.) as a result of a neutral pH (pH close to 7) stimulus. pH is a measure of the acidity or basicity of an aqueous solution.

Identifier: GO:0036244
Parent terms: is a response to neutral pH; is a cellular response to pH
Aspect: biological process
Evidence codes: IEA electronic annotation

Genes annotated directly: acts upstream of or within, IEA (49):
- ASC1 (40S ribosomal protein RACK1)
- BMH1 (14-3-3 family protein)
- CAS4 (Cas4p)
- CBK1 (serine/threonine protein kinase)
- CCN1 (Ccn1p)
- CPH2 (Cph2p)
- CSH3 (Csh3p)
- CTN3 (carnitine O-acetyltransferase)
- GCN4 (amino acid starvation-responsive transcription factor)
- GDA1 (guanosine diphosphatase)
- GPA2 (guanine nucleotide-binding protein subunit alpha)
- HAP5 (Hap5p)
- HGC1 (cyclin)
- HGT12 (Hgt12p)
- HYM1 (Hym1p)
- INP51 (phosphoinositide 5-phosphatase)
- KEM1 (chromatin-binding exonuclease)
- KIC1 (putative serine/threonine protein kinase)
- KRE5 (Kre5p)
- MOB2 (Mob2p)
- MP65 (putative family 17 glucosidase)
- MSS11 (Mss11p)
- NOT4 (CCR4-NOT core ubiquitin-protein ligase subunit)
- NRG1 (Nrg1p)
- OLE1 (stearoyl-CoA 9-desaturase)
- PGA59 (Pga59p)
- PMT4 (dolichyl-phosphate-mannose-protein mannosyltransferase)
- PMT6 (dolichyl-phosphate-mannose-protein mannosyltransferase)
- PSD1 (phosphatidylserine decarboxylase 1)
- PTC8 (Ptc8p)
- RBR1 (Rbr1p)
- RIM101 (alkaline-responsive transcriptional regulator)
- RIM20 (Rim20p)
- RIM21 (Rim21p)
- RIM9 (Rim9p)
- SFL2 (Sfl2p)
- SIT4 (type 2A-related serine/threonine-protein phosphatase)
- SNF2 (SWI/SNF catalytic subunit)
- SOG2 (Sog2p)
- SRV2 (adenylate cyclase-binding protein)
- SSK1 (mitogen-activated protein kinase kinase kinase)
- SSU81 (osmosensor)
- SSY1 (Ssy1p)
- SUR7 (Sur7p)
- SWI1 (Swi1p)
- TOP2 (DNA topoisomerase 2)
- UME6 (Zn(II)2Cys6 transcription factor UME6)
- VPS28 (ESCRT-I subunit protein)
- YAK1 (serine/threonine protein kinase)
